Organism: Caenorhabditis elegans
Source: TFLink, small- and large-scale evidence

Targets (1014):
aakg-4 aakg-5 aat-7 abcf-3 abhd-3.2 abhd-5.2 abtm-1 abts-4 acdh-11 acdh-9 acin-1 acl-1 acl-6 acox-1.1 acs-13 acs-17 acs-19 acs-2 acs-7 act-1 act-2 act-3 adah-1 aex-4 agl-1
aha-1 ahsa-1 ain-1 aip-1 ajm-1 akap-1 akap-17A akt-2 alg-5 algn-5 alh-1 alh-12 alh-13 amph-1 ani-3 anmt-3 apa-2 apb-1 apm-1 aps-2 aqp-10 aqp-11 aqp-9 arp-11 arrd-19
arrd-22 asah-1 asb-2 asd-2 asg-2 asm-2 asm-3 asp-12 asp-4 atad-3 atf-2 atf-6 atfs-1 atg-16.2 atg-18 atgp-1 atn-1 atp-2 atp-3 attf-2 atx-2 bag-1 bath-36 bath-42 bcl-11
bcmo-2 bet-2 bgal-2 bmy-1 brc-1 bud-31 C51G7.5 cap-2 cash-1 cbp-1 ccch-3 ccr-4 cct-1 cct-7 cct-8 cdap-2 cdc-48.1 cdc-6 cdf-2 cdgs-1 cdk-11.2 cdk-4 cdk-5 cdo-1 cebp-1
cec-5 ceclc-5 ced-5 ceh-20 ceh-38 ceh-60 ceh-79 ceh-83 cest-10 cest-13 cest-24 cest-4 cgt-2 cgt-3 chch-3 chd-7 chk-1 chmp-7 chst-1 cids-2 cJTB-like ckc-1 clc-1 clec-150 clec-170
clec-186 clec-218 clec-265 clec-41 clec-50 clec-57 clec-67 clec-72 clec-78 clec-8 clec-85 clh-5 clic-1 cln-3.3 clp-4 clpp-1 clsp-1 clu-1 cnb-1 cnk-1 cnnm-2 coa-3 coa-4 cogc-2 cogc-3
col-65 copb-2 copz-1 cox-4 cox-5A cox-5B cox-6B cox-6C cpf-2 cpn-3 cpr-3 cpt-2 crb-3 crh-1 crml-1 crt-1 csb-1 csnk-1 ctf-4 ctsa-1.2 cul-4 cup-14 cyc-1 cyd-1 cye-1
cyn-1 cyn-10 cyn-3 cyn-4 cyn-5 cyn-7 cyp-13A5 cyp-13A8 cyp-25A2 cyp-29A2 cyp-33C4 cyp-33C6 cyp-33C7 cyp-33E2 cyp-37B1 cysl-3 czw-1 daf-16 daf-22 dbt-1 dcn-1 ddp-1 ddx-17 del-5 dhc-3
dhhc-1 dhhc-9 dhrs-4 dhs-13 dhs-21 dhs-8 din-1 dip-2 dlc-1 dld-1 dna-2 dnc-1 dnj-11 dnj-14 dnj-19 dnj-28 dnj-29 dnj-9 dnsn-1 dod-6 dpm-3 dpy-10 dpy-22 dpy-27 drr-2
dsh-2 duxl-1 dyc-1 ears-2 eas-1 ech-1.2 ech-6 ect-2 edc-4 eef-1A.1 eef-1G eef-2 efl-1 efl-3 egg-5 egl-13 egl-30 egl-9 egli-1 eif-3.B eif-3.C eif-3.I ekl-4 ekl-5 elb-1
elt-2 emb-1 endu-1 enpl-1 ent-6 eor-2 epg-4 epg-6 epg-7 epg-8 epg-9 ergi-3 erh-1 erm-1 erp-44.1 ets-4 evl-14 faah-2 fah-1 farl-11 fat-3 fat-4 fau-1 fbxa-134 fbxa-3
fbxa-55 fbxa-59 fbxa-60 fbxa-74 fbxa-76 fbxa-77 fbxa-90 fbxb-58 fbxb-85 fbxc-19 fbxc-29 fce-2 fipr-17 fkb-1 fkh-7 fld-1 fmo-4 fmo-5 frg-1 frm-4 fshr-1 fubl-2 fust-1 fut-2 gbb-2
gbh-1 gcst-1 gfi-2 gfi-3 git-1 gldc-1 glit-1 glr-6 gmeb-1 gmps-1 gpa-17 gpap-1 gpdh-1 grld-1 gsa-1 gss-1 gst-20 gst-27 gst-33 gst-42 gsy-1 gtsf-1 haf-3 haf-9 har-1
hars-1 hat-1 hcp-6 hda-6 hel-1 hex-3 hgo-1 hint-3 his-1 his-2 his-24 his-3 his-4 his-48 hlh-1 hmg-1.1 hmg-11 hmgs-1 hmit-1.1 hpo-15 hpo-29 hpo-34 hpo-9 hpr-17 hprt-1
hrpk-1 hrpu-1 hrpu-2 hsp-3 hsp-60 hsr-9 hst-2 hst-6 htz-1 hum-8 hxk-3 hyl-1 hyls-1 icd-2 idha-1 idhb-1 idhg-2 ifbp-1 ifd-1 ife-2 ifet-1 iff-2 ifo-1 ifp-1 ify-1
ikb-1 ile-2 ilys-5 ima-2 imb-1 imb-3 immt-1 imp-2 imp-3 ins-39 ins-7 ints-1 ints-4 inx-15 inx-16 ipla-2 ipla-3 ipla-6 irg-4 ivns-1 jhdm-1 jmjd-1.2 jtr-1 jun-1 kbp-4
kel-3 kin-1 kin-10 kin-29 klp-11 klp-18 klp-7 knl-2 knl-3 kvs-3 lact-2 lap-2 larp-1 larp-5 lbp-3 lea-1 lec-1 lec-11 lec-2 let-19 let-23 let-383 let-522 let-526 let-630
lev-11 lev-9 lfe-2 lgg-2 lig-4 lin-13 lin-28 lin-36 lin-38 lin-39 lin-40 lin-42 lin-46 lin-49 lin-53 lin-59 lin-7 lin-9 lipl-2 lir-3 lis-1 lit-1 lmd-1 lmd-2 lmp-1
lon-3 lpd-7 lpd-9 lpr-3 lrk-1 lsm-1 lsm-7 lsy-2 ltd-1 lys-2 maa-1 mab-10 mab-3 madf-11 madf-2 madf-6 madf-9 mak-2 malt-1 mans-1 mans-3 maph-1.1 mat-1 math-41 mbk-1
mboa-7 mca-2 mcm-10 mcm-2 mcm-4 mcu-1 mdh-2 mdt-1.2 mdt-19 mdt-22 mdt-6 mec-10 mek-5 mekk-3 mel-26 memb-1 met-1 metl-1 mics-1 mif-4 mig-5 miz-1 mlc-1 mlc-2 mob-2
mob-3 moe-3 mog-4 mom-1 mpdu-1 mpk-2 mpst-3 mrg-1 mrp-3 mrpl-12 mrpl-17 mrpl-23 mrpl-28 mrpl-37 mrpl-45 mrpl-49 mrpl-55 mrps-21 mrps-28 mrps-7 msra-1 mtm-5 mtr-4 mup-2 mvb-12
mvk-1 myo-3 myrf-1 myrf-2 nap-1 nape-1 nas-10 ncr-1 ncs-2 ncs-5 ndk-1 nduf-2.2 nduf-7 ndx-6 nep-17 nep-26 nfx-1 nhl-2 nhr-10 nhr-104 nhr-11 nhr-119 nhr-121 nhr-132 nhr-135
nhr-137 nhr-177 nhr-178 nhr-180 nhr-193 nhr-206 nhr-21 nhr-232 nhr-255 nhr-256 nhr-291 nhr-31 nhr-32 nhr-34 nhr-35 nhr-47 nhr-49 nhr-50 nhr-56 nhr-57 nhr-58 nhr-66 nhr-68 nhr-69 nhr-79
nhr-8 nhr-84 nhr-85 nhr-99 nhx-2 nid-1 nifk-1 nipa-1 nlp-31 nlp-34 nol-10 nol-56 nol-58 nos-3 npp-13 npp-3 npp-6 npp-8 npr-23 nra-2 nrde-2 nrde-4 nrf-6 nrfl-1 nspa-9
nspc-17 nstp-6 ntl-11 num-1 nuo-1 nurf-1 nxf-1 oac-54 oatr-1 oga-1 ogt-1 osta-3 otub-2 paa-1 pabp-2 pafo-1 pak-2 pals-2 pals-24 pals-31 pan-1 panl-3 par-2 par-5 pat-10
patr-1 pbs-1 pck-2 pcp-1 pcp-3 pcrg-1 pde-12 pde-6 pdhk-2 pdi-1 pdi-6 pept-1 perm-3 pes-9 pfd-3 pfd-6 pfs-2 pgp-1 pgph-3 pha-2 pha-4 phb-2 phip-1 phm-2 pho-14
pho-9 pifk-1B pigl-1 pigm-1 piit-1 piki-1 pinn-1 pitr-1 pix-1 plc-2 plc-3 plp-2 plpp-1.2 plrg-1 pmp-5 pms-2 pmt-1 pola-1 polh-1 ppfr-1 pph-4.1 ppk-3 ppm-1.A pqn-21 pqn-42
pqn-62 pqn-70 pqn-71 praf-3 prk-2 prp-19 prp-31 prp-8 pry-1 psa-3 ptr-24 ptrn-1 pud-3 puf-9 rab-18 rab-39 rack-1 rad-51 ragc-1 ran-5 ras-1 ras-2 rbc-2 rbd-1 rbg-1
rbg-3 rbm-25 rbm-26 rbm-39 rbpl-1 rbr-2 rde-2 reps-1 rfc-4 rfip-1 rga-8 rheb-1 rhy-1 rme-1 rme-4 rnf-1 rocf-1 rpb-11 rpb-7 rpl-11.2 rpl-14 rpl-21 rpl-22 rpl-23 rpl-23A.2
rpl-24 rpl-28 rpl-29 rpl-32 rpl-35 rpl-35A rpl-36 rpl-36A rpl-37A rpl-39 rpl-4 rpl-41.2 rpl-6 rpl-7A rpl-9 rpn-2 rpn-6.1 rpn-9 rps-10 rps-12 rps-13 rps-14 rps-15 rps-15A rps-18
rps-19 rps-20 rps-21 rps-23 rps-27 rps-27A rps-28 rps-3 rps-3A rps-4 rps-8 rps-9 rpsa-1 rsd-3 rsl-24D1 rsp-1 rsp-2 rsp-3 rsp-5 rsp-7 rsp-8 rsr-1 rsu-1 ruvb-2 sar-1
sas-5 sax-1 sax-2 scav-3 scav-6 scc-2 scl-2 sco-1 scpl-3 scyl-1 sdc-1 sdc-2 sdha-1 sec-16A.2 sec-24.1 sec-3 sec-61.A sec-61.B sek-3 sel-10 selt-1.1 sem-5 serp-1.1 serp-1.2 set-16
set-21 set-26 set-4 sfxn-1.2 shk-1 shpk-1 simr-1 sir-2.2 ska-3 slc-25A37 sld-2 slrp-1 sma-10 sma-2 sma-3 sma-5 sma-9 smd-1 smg-1 smk-1 smr-1 sms-2 smu-1 snr-1 snr-3
snx-1 snx-13 snx-6 soc-2 sop-2 spat-3 spc-1 spcs-2 spcs-3 spd-5 spds-1 spe-17 spe-46 spe-48 sph-1 spk-1 spl-1 spp-14 spp-18 spr-3 sptl-2 sptl-3 sqd-1 sqv-3 sre-23
srh-16 srh-17 srh-2 srh-76 srh-89 sri-38 sri-5 srj-49 srm-3 SRP54 srpa-68 srr-10 srr-4 srv-7 srz-62 srz-97 sta-1 sti-1 sto-4 sucl-1 suco-1 suox-1 sup-17 supr-1 sur-5
swp-1 swsn-3 swsn-6 syf-2 sym-3 sys-1 syx-5 taap-1 taf-12 tag-18 tag-196 tag-294 tag-325 tag-340 tag-343 tasp-1 tat-4 tax-6 tbc-11 tbc-14 tbc-6 tdo-2 teg-1 thoc-7 tig-2
timm-17B.1 timm-23 tin-9.1 tir-1 tlp-1 tmbi-4 tmed-10 tnt-2 tomm-20 top-2 tos-1 tra-1 tram-1 trap-1 trap-2 trap-3 trm-2A trpp-9 trr-1 tsn-1 tsp-21 ttc-36 ttc-37 ttc-7 ttll-9
ttm-5 ttr-36 ttr-37 ttr-41 ttr-47 ttr-48 ttx-7 tub-2 twk-33 twk-5 txt-14 ubc-9 ubq-2 ubr-5 ubxn-2 ucr-2.1 ucr-2.2 ufd-3 uggt-1 uggt-2 ugt-19 ugt-26 ugt-28 ugt-39 ugt-4
ugt-40 ugt-44 ugt-46 ugt-49 ugt-50 ugt-53 ugt-62 ugt-64 ugtp-1 unc-112 unc-115 unc-14 unc-15 unc-33 unc-36 unc-43 unc-60 unc-73 unc-76 unc-84 unc-85 unc-94 upb-1 vab-10 vbh-1
vha-1 vha-12 vha-13 vha-15 vha-17 vha-8 vha-9 vig-1 vpat-1 vpr-1 vps-25 vps-36 vps-4 vps-45 vps-60 vwa-8 wah-1 wapl-1 wdr-46 wht-1 wht-2 wht-3 wip-1 wts-1 wve-1
xbx-9 xdh-1 xnd-1 Y74C10AM.1 zen-4 zfp-1 zip-12 zip-3 zip-4 zip-9 ztf-27 ztf-7 ztf-9 zyx-1

Transcription factor: hlh-11 (Helix-loop-helix protein 11)
